pronephros formation (GO:0072116)
Danio rerio, FishEnrichr library GO Biological Process GeneRIF

Set type: genes linked to the term through PubMed papers that mention both

Genes (10):
ahi1, brca2, elmo1, jag1b, jag2b, notch1a, tbx2a, tbx2b, wnt8a, wt1a
